Organism: Homo sapiens
Source: Harmonizome dataset GO Cellular Component Annotations
Set type: cellular component
Association: gene-cellular component associations from curated gene annotations
Measurement: association by literature curation

Genes (11):
BLM INCENP KASH5 MEI4 RAD21L1 RAD51 REC8 RPA1 SMC1B SMC3 SYCP2

Set: lateral element
A proteinaceous core found between sister chromatids during meiotic prophase. (Gene Ontology, GO_0000800)
Link: http://amigo.geneontology.org/amigo/term/GO:0000800
